microRNA set: protein propionyltransferase activity (GO:0061920)
Species: Homo sapiens
Database: miEAA, GO Annotations indirect mature

microRNAs (54):
- hsa-let-7b-5p
- hsa-miR-1238-5p
- hsa-miR-129-5p
- hsa-miR-1296-3p
- hsa-miR-1297
- hsa-miR-1305
- hsa-miR-130b-5p
- hsa-miR-140-5p
- hsa-miR-149-5p
- hsa-miR-150-5p
- hsa-miR-181b-5p
- hsa-miR-181d-5p
- hsa-miR-182-5p
- hsa-miR-193b-3p
- hsa-miR-194-5p
- hsa-miR-200b-3p
- hsa-miR-200c-3p
- hsa-miR-23b-3p
- hsa-miR-25-3p
- hsa-miR-26a-5p
- hsa-miR-26b-5p
- hsa-miR-30a-3p
- hsa-miR-30c-5p
- hsa-miR-3173-3p
- hsa-miR-328-5p
- hsa-miR-374a-5p
- hsa-miR-429
- hsa-miR-4428
- hsa-miR-4433b-3p
- hsa-miR-4447
- hsa-miR-4465
- hsa-miR-4472
- hsa-miR-4481
- hsa-miR-4745-5p
- hsa-miR-4758-5p
- hsa-miR-498-5p
- hsa-miR-555
- hsa-miR-574-3p
- hsa-miR-574-5p
- hsa-miR-595
- hsa-miR-615-3p
- hsa-miR-6755-5p
- hsa-miR-6795-5p
- hsa-miR-6818-5p
- hsa-miR-6835-5p
- hsa-miR-6841-5p
- hsa-miR-6867-5p
- hsa-miR-6885-3p
- hsa-miR-6885-5p
- hsa-miR-6887-5p
- hsa-miR-6891-5p
- hsa-miR-7109-5p
- hsa-miR-9-5p
- hsa-miR-92a-3p
